# Anodontia

Organism: Homo sapiens
Source: Harmonizome dataset HuGE Navigator Gene-Phenotype Associations
Set type: phenotype
Association: gene-phenotype associations by automated GWAS curation
Measurement: genetic association by text-mining

Genes (31):
TGFA CTNNB1 IKBKG APC IRF6 MMP20 AXIN2 TGFB1 MMP1 EDA KRT17 MSX1 WNT11 SPRY4 BRCA1 GLI3 PAX9 WNT10A DVL2 EDARADD FGF3 TGFB3 SPRY2 DKK1 MMP3
BMP4 FGFR2 GJB2 FGFR1 FGF10 EDAR
